# N-terminal protein N-methyltransferase activity

Organism: Saccharomyces cerevisiae S288C
Source: Gene Ontology annotations
Aspect: molecular function
Evidence codes: IBA biological aspect of ancestor; IDA direct assay; IEA electronic annotation; IMP mutant phenotype

Catalysis of the transfer of a methyl group from S-adenosyl-L-methionine (AdoMet) to the alpha-amino group of the N-terminal amino or imino acid residue of a protein substrate. For example, yeast Tae1p and mammalian family member METTL11A preferentially modify the N-terminal residue of substrates with the N-terminal sequence X-Pro-Lys, where X can be Pro, Ala, or Ser.

Genes annotated directly (2):
- NNT1 (S-adenosylmethionine-dependent methyltransferase): enables, IDA (has input TEF1) PMID:26545399; IEA
- TAE1 (N-terminal protein methyltransferase): enables, IDA PMID:20481588; IMP (has input RPL12A) PMID:20481588; IMP (has input RPL12B) PMID:20481588; IMP (has input RPS25A) PMID:20481588; 3 more

Identifier: GO:0071885
Parent terms: is a protein methyltransferase activity; is a S-adenosylmethionine-dependent methyltransferase activity
